Organism: Homo sapiens
Source: CellMarker 2.0
Tissue: Kidney
Condition: normal

Marker genes (7):
- ACTA2 (actin alpha 2, smooth muscle): experiment (PMID 31604275, 32669324)
- COL1A1 (collagen type I alpha 1 chain): experiment (PMID 32669324)
- CXCL12 (C-X-C motif chemokine ligand 12): experiment (PMID 30858339)
- DCN (decorin): experiment (PMID 30858339)
- MYL9 (myosin light chain 9): experiment (PMID 31604275)
- PDGFRB (platelet derived growth factor receptor beta): experiment (PMID 32669324)
- TAGLN (transgelin): experiment (PMID 31604275)

Cell type: Stromal cell, Kidney
Cell Ontology: CL:0000499
Papers: Reporter-based fate mapping in human kidney organoids confirms nephron lineage relationships and reveals synchronous nephron formation. EMBO reports 2019 (PMID 30858339) | Spatiotemporal immune zonation of the human kidney. Science (New York, N.Y.) 2019 (PMID 31604275) | Harnessing Expressed Single Nucleotide Variation and Single Cell RNA Sequencing To Define Immune Cell Chimerism in the Rejecting Kidney Transplant. Journal of the American Society of Nephrology : JASN 2020 (PMID 32669324)
